GO term: pyrimidine-containing compound salvage
Species: Drosophila melanogaster
Database: Gene Ontology annotations
Description: Any process that generates a pyrimidine-containing compound, a nucleobase, nucleoside, nucleotide or nucleic acid that contains a pyrimidine base, from derivatives of them without de novo synthesis.
Identifier: GO:0008655
Parent terms: is a metabolic compound salvage; is a pyrimidine-containing compound biosynthetic process
Child terms with annotated genes: pyrimidine nucleotide salvage (3); thiamine salvage (1)
Aspect: biological process
Evidence codes: IEA electronic annotation; ISS sequence or structural similarity

Genes annotated directly (1):
- l(2)k01209 (lethal (2) k01209): involved in, ISS; IEA

Further genes annotated to more specific terms (3):
- CG14721 (uncharacterized protein)
- Uck (Uridine-cytidine kinase)
- CG3788 (uncharacterized protein)
